Disease: schizophrenia
Species: Mus musculus
Database: Alliance of Genome Resources disease annotations
Description: A psychotic disorder that is characterized by a disintegration of thought processes and of emotional responsiveness.
Identifier: DOID:5419
Synonyms: dementia praecox; schizophrenia-1; schizophrenias; SCHIZOPHRENIA SUSCEPTIBILITY LOCUS, CHROMOSOME 1p-RELATED; schizophrenia with or without an affective disorder; schizophrenic disorder
Parent terms: is a psychotic disorder
Child terms with annotated genes: schizophrenia 4 (1); schizophrenia 6 (1); schizophrenia 9 (1); schizophrenia 15 (1); schizophrenia 18 (1); schizophrenia 19 (1); paranoid schizophrenia (3)
Evidence codes: IEA electronic annotation; TAS traceable author statement

Associated genes (212):
- Apol9a: implicated via orthology, IEA based on APOL2 (Hsa)
- Srgap3 (SLIT-ROBO Rho GTPase activating protein 3): implicated, TAS (Srgap3<tm1.1Zi>) PMID:22820399
- Man2a2: implicated via orthology, IEA based on man2a2 (Dre)
- Gsk3b: implicated via orthology, IEA based on GSK3B (Hsa) | marker via orthology, IEA based on GSK3B (Hsa), Gsk3b (Rno)
- Ctsc: implicated, TAS (Ctsc<tm1Dgen>)
- Comt: implicated via orthology, IEA based on COMT (Hsa)
- Gnas (GNAS complex locus): implicated, TAS (Tg(tetO-Gnas)1593Mpke) PMID:19030002
- Apol7e: implicated via orthology, IEA based on APOL2 (Hsa)
- Mthfr: implicated via orthology, IEA based on MTHFR (Hsa)
- Chst3: implicated, TAS (Chst3<tm1Dgen>)
- Elfn1: implicated via orthology, IEA based on elfn1a (Dre), elfn1b (Dre)
- Drd2: marker via orthology, IEA based on DRD2 (Hsa)
- Csmd1: implicated, TAS (Csmd1<tm1Lex>) PMID:24244513
- Csmd3: implicated via orthology, IEA based on csmd3a (Dre)
- Fyn: implicated via orthology, IEA based on FYN (Hsa)
- L1cam: implicated via orthology, IEA based on L1CAM (Hsa)
- Notch4: implicated via orthology, IEA based on NOTCH4 (Hsa)
- Oprm1: implicated via orthology, IEA based on OPRM1 (Hsa)
- Sbno1: implicated via orthology, IEA based on sbno1 (Dre)
- Ywhaz: implicated, TAS (Ywhaz<Gt(OST432062)Lex>) PMID:22124272
- Ncstn: implicated, TAS (Ncstn<tm1.1Sud>) PMID:27008863 | implicated via orthology, IEA based on NCSTN (Hsa)
- Ank3: implicated via orthology, IEA based on ANK3 (Hsa) | marker via orthology, IEA based on ANK3 (Hsa)
- Snap25 (synaptosomal-associated protein 25): implicated, TAS (Snap25<Bdr>) PMID:17283335
- Arhgap18: implicated via orthology, IEA based on ARHGAP18 (Hsa)
- Ncdn: marker via orthology, IEA based on NCDN (Hsa), Ncdn (Rno)
- Ppp3ca (protein phosphatase 3, catalytic subunit, alpha isoform): marker via orthology, IEA based on PPP3CA (Hsa)
- Rims3: implicated via orthology, IEA based on Rim (Dme)
- Apol7a: implicated via orthology, IEA based on APOL2 (Hsa)
- Avp: implicated via orthology, IEA based on AVP (Hsa)
- Impa2: implicated via orthology, IEA based on IMPA2 (Hsa)
- Gigyf2: implicated via orthology, IEA based on gigyf2 (Dre)
- Tnf: implicated via orthology, IEA based on TNF (Hsa)
- Elk1: marker via orthology, IEA based on ELK1 (Hsa)
- Shmt2: implicated via orthology, IEA based on shmt2 (Dre)
- Tap1: implicated via orthology, IEA based on TAP1 (Hsa)
- Mdk (midkine): implicated, TAS (Mdk<tm1Tmu>) PMID:19217924
- Fez1: marker via orthology, IEA based on FEZ1 (Hsa)
- Grin2b: implicated via orthology, IEA based on GRIN2B (Hsa) | marker via orthology, IEA based on Grin2b (Rno)
- Mir30e: implicated via orthology, IEA based on MIR30E (Hsa)
- Kmo: implicated via orthology, IEA based on Kmo (Rno) | marker via orthology, IEA based on KMO (Hsa)
- Cnp: implicated via orthology, IEA based on CNP (Hsa)
- Cntnap2: implicated via orthology, IEA based on CNTNAP2 (Hsa)
- Mapk3: marker via orthology, IEA based on MAPK3 (Hsa)
- Syngap1: implicated, TAS (Syngap1<tm1Rlh>) PMID:19145222
- Rims2: implicated via orthology, IEA based on Rim (Dme)
- Pllp: marker via orthology, IEA based on PLLP (Hsa)
- Zfp521: implicated, TAS (Zfp521<tm1Nohk>) PMID:24676388
- Pcsk4: implicated via orthology, IEA based on Fur1 (Dme)
- Atp5f1c: marker via orthology, IEA based on Atp5f1c (Rno)
- Taar1: implicated, TAS (Taar1<tm1Tdw>) PMID:17212650
- Haao: marker via orthology, IEA based on HAAO (Hsa)
- Grin1: implicated, TAS (Grin1<tm1Bhk>) PMID:10481908
- Gria4: implicated via orthology, IEA based on GRIA4 (Hsa)
- Gad2: implicated via orthology, IEA based on GAD2 (Hsa)
- Srr: implicated, TAS (Srr<tm1.2Jtc>) PMID:19065142; TAS (Srr<rgsc1872>) PMID:19483194
- Hspa1l: implicated via orthology, IEA based on HSPA1L (Hsa)
- Med15: implicated via orthology, IEA based on MED15 (Hsa)
- Ntrk2: marker via orthology, IEA based on NTRK2 (Hsa)
- Zic2: implicated, TAS (Zic2<tm1Jaru>) PMID:22355535
- Syn2: implicated via orthology, IEA based on SYN2 (Hsa)
- Brd1: implicated via orthology, IEA based on BRD1 (Hsa)
- Nrg3: implicated, TAS (Nrg3<tm1.1Plet>) PMID:27606322
- Ntrk1: implicated via orthology, IEA based on NTRK1 (Hsa)
- Frmpd4: marker via orthology, IEA based on Frmpd4 (Rno)
- Cldn5: implicated via orthology, IEA based on CLDN5 (Hsa)
- Drd3: implicated via orthology, IEA based on DRD3 (Hsa)
- Ppp1r9b: marker via orthology, IEA based on PPP1R9B (Hsa)
- Akt1: implicated, TAS (Akt1<tm1Mbb>) PMID:14745448 | marker via orthology, IEA based on AKT1 (Hsa)
- Cyfip1: implicated via orthology, IEA based on CYFIP1 (Hsa)
- Rims4: implicated via orthology, IEA based on Rim (Dme)
- Il10: implicated via orthology, IEA based on IL10 (Hsa)
- Snca: marker via orthology, IEA based on SNCA (Hsa)
- Ash2l: marker via orthology, IEA based on Ash2l (Rno)
- Egfr: marker via orthology, IEA based on EGFR (Hsa)
- Htr2a: implicated via orthology, IEA based on HTR2A (Hsa) | marker via orthology, IEA based on Htr2a (Rno)
- Grin2a: implicated via orthology, IEA based on GRIN2A (Hsa)
- Hps4: implicated via orthology, IEA based on HPS4 (Hsa)
- Nos1: implicated via orthology, IEA based on Nos1 (Rno)
- Ppara: implicated, TAS (Ppara<em1Tyrb>) PMID:33279456
- Ppp3cc: implicated via orthology, IEA based on PPP3CC (Hsa)
- Kif5c: implicated via orthology, IEA based on KIF5C (Hsa)
- Ntsr1: implicated via orthology, IEA based on NTSR1 (Hsa)
- Kif3b: implicated, TAS (Kif3b<tm1Noh>) PMID:31746486
- Ctnnd2: implicated via orthology, IEA based on CTNND2 (Hsa)
- Plcb1: implicated, TAS (Plcb1<tm1Hssh>) PMID:17667964
- Foxp2: implicated via orthology, IEA based on FOXP2 (Hsa)
- Cnnm2: implicated via orthology, IEA based on cnnm2a (Dre), cnnm2b (Dre)
- Setd1a: implicated, TAS (Setd1a<em1Yzhg>) PMID:35245111
- Opa1: marker via orthology, IEA based on OPA1 (Hsa)
- Ager: implicated via orthology, IEA based on AGER (Hsa)
- S100b: implicated via orthology, IEA based on S100B (Hsa) | marker via orthology, IEA based on S100B (Hsa)
- Shank3: implicated, TAS (Shank3<tm4.1Gfng>) PMID:26687841
- Tph1: implicated via orthology, IEA based on TPH1 (Hsa)
- Cabp1: marker via orthology, IEA based on CABP1 (Hsa)
- Csnk2a1: implicated via orthology, IEA based on CkIIα (Dme)
- Ppp3r1: implicated, TAS (Ppp3r1<tm1Stl>) PMID:12851457; TAS (Ppp3r1<tm1Stl>) PMID:11733061
- Vwf (Von Willebrand factor): marker via orthology, IEA based on VWF (Hsa)
- Sp4: implicated, TAS (Sp4<tm3(Sp4)Krc>) PMID:20634195
- Magi2: implicated, TAS (Tg(Camk2a-Magi2)1Shlee) PMID:25653350
- Dnmt3b: implicated via orthology, IEA based on DNMT3B (Hsa)
- Slc25a27: implicated via orthology, IEA based on SLC25A27 (Hsa)
- Got2: marker via orthology, IEA based on Got2 (Rno)
- Hivep2: implicated, TAS (Hivep2<tm1Sis>) PMID:29233179; TAS (Hivep2<tm1Sis>) PMID:23389689
- Actr3: marker via orthology, IEA based on ACTR3 (Hsa), Actr3 (Rno)
- Gstm3: implicated via orthology, IEA based on GSTM1 (Hsa)
- Pak1: implicated via orthology, IEA based on PAK1 (Hsa)
- Nrxn1: implicated, TAS (Nrxn1<tm1Sud>) PMID:19822762 | implicated via orthology, IEA based on NRXN1 (Hsa)
- Itga8: implicated via orthology, IEA based on ITGA8 (Hsa)
- Apol7b: implicated via orthology, IEA based on APOL2 (Hsa)
- Gstm2: implicated via orthology, IEA based on GSTM1 (Hsa)
- Setdb1: marker via orthology, IEA based on SETDB1 (Hsa)
- Pde4a: marker via orthology, IEA based on Pde4a (Rno)
- Cnr1: implicated via orthology, IEA based on CNR1 (Hsa); IEA based on Cnr1 (Rno)
- Ngf: marker via orthology, IEA based on NGF (Hsa)
- Tbp: implicated via orthology, IEA based on TBP (Hsa)
- Hspa1b: implicated via orthology, IEA based on HSPA1B (Hsa)
- Paics (phosphoribosylaminoimidazole carboxylase, phosphoribosylaminoribosylaminoimidazole, succinocarboxamide synthetase): implicated via orthology, IEA based on PAICS (Hsa)
- Ppp3cb: marker via orthology, IEA based on PPP3CB (Hsa), Ppp3cb (Rno)
- Grm8: implicated via orthology, IEA based on GRM8 (Hsa)
- Map6: implicated, TAS (Map6<tm1Job>) PMID:12231625; TAS (Map6<tm1Job>) PMID:23002183
- Hmox1: implicated via orthology, IEA based on HMOX1 (Hsa)
- Cplx2: implicated, TAS (Cplx2<tm1Bros>) PMID:20412316
- Erbb4: marker via orthology, IEA based on Erbb4 (Rno)
- Chi3l1 (chitinase 3 like 1): implicated via orthology, IEA based on CHI3L1 (Hsa)
- Pde4d (phosphodiesterase 4D, cAMP specific): marker via orthology, IEA based on Pde4d (Rno)
- mt-Nd4: implicated via orthology, IEA based on MT-ND4 (Hsa)
- mt-Atp6: implicated via orthology, IEA based on ATP6 (Sce)
- Apol7c (apolipoprotein L 7c): implicated via orthology, IEA based on APOL2 (Hsa)
- Slc6a3: implicated, TAS (Slc6a3<tm1Mca>) PMID:8628395
- Zfp804a: implicated, TAS (Zfp804a<em1Yqd>) PMID:33303946
- Atn1 (atrophin 1): implicated via orthology, IEA based on ATN1 (Hsa)
- Map2k7: implicated, TAS (Map2k7<tm1Pngr>) PMID:22899651
- Slc18a1: implicated via orthology, IEA based on SLC18A1 (Hsa)
- Astn1 (astrotactin 1): implicated via orthology, IEA based on astn1 (Dre)
- Map2: marker via orthology, IEA based on MAP2 (Hsa)
- Kdm5c: marker via orthology, IEA based on Kdm5c (Rno)
- Csnk2a2 (casein kinase 2, alpha prime polypeptide): implicated via orthology, IEA based on CkIIα (Dme)
- Fgf1: implicated via orthology, IEA based on FGF1 (Hsa)
- Hnmt (histamine N-methyltransferase): implicated via orthology, IEA based on HNMT (Hsa)
- Apol8: implicated via orthology, IEA based on APOL2 (Hsa)
- Lrp8: implicated via orthology, IEA based on LRP8 (Hsa)
- Kdm1a: marker via orthology, IEA based on Kdm1a (Rno)
- Apol10b: implicated via orthology, IEA based on APOL2 (Hsa)
- Egf: marker via orthology, IEA based on EGF (Hsa)
- Nlgn2: implicated, TAS (Nlgn2<tm1.1Gchn>) PMID:29859117
- Rtn4r: implicated via orthology, IEA based on RTN4R (Hsa)
- Mtor: implicated via orthology, IEA based on Mtor (Rno)
- Grm2: marker via orthology, IEA based on Grm2 (Rno)
- Grin2d (glutamate receptor, ionotropic, NMDA2D (epsilon 4)): marker via orthology, IEA based on GRIN2D (Hsa)
- Reln: implicated, TAS (Reln<rl>) PMID:11982630; TAS (Reln<rl>) PMID:25845740 | marker via orthology, IEA based on RELN (Hsa)
- Arpc1b (actin related protein 2/3 complex, subunit 1B): marker via orthology, IEA based on ARPC1B (Hsa)
- Bace1: implicated, TAS (Bace1<tm1Pcw>) PMID:18385378
- Apol11b: implicated via orthology, IEA based on APOL2 (Hsa)
- Ufd1: implicated via orthology, IEA based on UFD1 (Hsa)
- Chrna7 (cholinergic receptor, nicotinic, alpha polypeptide 7): implicated, TAS (Chrna7<tm1Bay>) PMID:24983521 | implicated via orthology, IEA based on CHRNA7 (Hsa), Chrna7 (Rno)
- Dao (D-amino acid oxidase): implicated via orthology, IEA based on DAO (Hsa)
- Pafah1b1: marker via orthology, IEA based on PAFAH1B1 (Hsa)
- Becn1: marker via orthology, IEA based on Becn1 (Rno)
- Bcl11a: implicated via orthology, IEA based on BCL11A (Hsa)
- Gstm6: implicated via orthology, IEA based on GSTM1 (Hsa)
- ckr: implicated, TAS (ckr) PMID:14709346
- Grik1: implicated via orthology, IEA based on GRIK1 (Hsa)
- Akt3: implicated via orthology, IEA based on akt3a (Dre), akt3b (Dre)
- Nrg1: implicated, TAS (Nrg1<tm2Zhou>) PMID:12145742 | implicated via orthology, IEA based on NRG1 (Hsa) | marker via orthology, IEA based on Nrg1 (Rno)
- Ndel1: marker via orthology, IEA based on NDEL1 (Hsa)
- Tamalin: marker via orthology, IEA based on TAMALIN (Hsa), Tamalin (Rno)
- Atf2: marker via orthology, IEA based on ATF2 (Hsa)
- Ncam1: marker via orthology, IEA based on NCAM1 (Hsa)
- Fzd3: implicated via orthology, IEA based on FZD3 (Hsa)
- Drd4: marker via orthology, IEA based on DRD4 (Hsa)
- Lrrn3: implicated via orthology, IEA based on lrrn3a (Dre)
- Ppp1r1b: implicated via orthology, IEA based on PPP1R1B (Hsa), Ppp1r1b (Rno)
- Kcnn3: implicated via orthology, IEA based on KCNN3 (Hsa)
- Arpc1a: marker via orthology, IEA based on ARPC1A (Hsa)
- Ace: marker via orthology, IEA based on ACE (Hsa)
- Cacna1d: implicated via orthology, IEA based on cacna1da (Dre)
- Grm5: implicated, TAS (Grm5<tm1Rod>) PMID:30401923 | marker via orthology, IEA based on GRM5 (Hsa)
- Prodh: implicated via orthology, IEA based on PRODH (Hsa), slgA (Dme)
- Furin (furin, paired basic amino acid cleaving enzyme): implicated via orthology, IEA based on Fur1 (Dme)
- Gstm1: implicated via orthology, IEA based on GSTM1 (Hsa)
- Pdgfrb: implicated, TAS (Pdgfrb<tm1Msas>) PMID:25803852
- Trpv3: implicated via orthology, IEA based on TRPV3 (Hsa)
- Chrm2: implicated via orthology, IEA based on CHRM2 (Hsa)
- Mbp: marker via orthology, IEA based on Mbp (Rno)
- Tcf4: implicated, TAS (Tg(Thy1-Tcf4)1Mjro) PMID:23069005
- Ptgs2: marker via orthology, IEA based on Ptgs2 (Rno)
- Dnmt1: marker via orthology, IEA based on DNMT1 (Hsa)
- Chl1 (cell adhesion molecule L1-like): implicated via orthology, IEA based on CHL1 (Hsa)
- Htr2c: implicated via orthology, IEA based on HTR2C (Hsa)
- Mbd2 (methyl-CpG binding domain protein 2): implicated via orthology, IEA based on MBD2 (Hsa)
- Rims1: implicated via orthology, IEA based on Rim (Dme)
- B3gat2: implicated via orthology, IEA based on B3GAT2 (Hsa)
- Bloc1s1: implicated via orthology, IEA based on Blos1 (Dme)
- Tnfrsf11b (tumor necrosis factor receptor superfamily, member 11b (osteoprotegerin)): marker via orthology, IEA based on TNFRSF11B (Hsa)
- Glul: marker via orthology, IEA based on GLUL (Hsa)
- Creb1: marker via orthology, IEA based on CREB1 (Hsa)
- Ppm1g: implicated, TAS (Ppm1g<tm1Dgen>)
- Foxp1 (forkhead box P1): implicated via orthology, IEA based on FOXP1 (Hsa)
- Nr4a2 (nuclear receptor subfamily 4, group A, member 2): implicated, TAS (Nr4a2<tm1Tpe>) PMID:17457314
- Pik3cd: implicated via orthology, IEA based on Pik3cd (Rno); IEA based on PIK3CD (Hsa)
- Gad1 (glutamate decarboxylase 1): marker via orthology, IEA based on GAD1 (Hsa) | implicated via orthology, IEA based on GAD1 (Hsa)
- Caly: marker via orthology, IEA based on CALY (Hsa)
- Mbnl1: marker via orthology, IEA based on MBNL1 (Hsa)
- Dtnbp1: implicated, TAS (Dtnbp1<sdy>) PMID:18984010; TAS (Dtnbp1<sdy>) PMID:25677649; TAS (Dtnbp1<sdy>) PMID:23261874 | implicated via orthology, IEA based on DTNBP1 (Hsa), Dysb (Dme)
- Apoa4: marker via orthology, IEA based on APOA4 (Hsa)
- Disc1: implicated, TAS (Tg(Disc1/EGFP)M19Sshe) PMID:18945897; TAS (Disc1<tm1Kara>) PMID:16484369; TAS (Disc1<Rgsc1390>) PMID:17481393; 2 more | implicated via orthology, IEA based on DISC1 (Hsa)
- Hspa1a: implicated via orthology, IEA based on HSPA1A (Hsa)
- Bche: marker via orthology, IEA based on BCHE (Hsa)
- Cacna1i: implicated via orthology, IEA based on CACNA1I (Hsa)
- Lrrtm1: implicated, TAS (Lrrtm1<tm1.1Jaru>) PMID:21818371
- Avpr1a: implicated, TAS (Avpr1a<tm1Dgen>)
- Slc6a1: implicated, TAS (Slc6a1<tm1Mlit>) PMID:23922840

Shown not to apply (2):
- Csmd1 : not implicated, TAS (Csmd1<tm1Lex>) PMID:23284669
- Rtn4r : not implicated, TAS (Rtn4r<tm1Gogo>) PMID:18043741; TAS (Rtn4r<rgsc1836>) PMID:21645550

Further genes annotated to more specific terms (3):
Pax6, Rbm12, Slc1a1
